Organism: Xenopus tropicalis
Source: Alliance of Genome Resources disease annotations
Evidence codes: IEA electronic annotation

Associated genes (2):
- ifng (interferon gamma): marker via orthology, IEA based on Ifng (Rno)
- il1r1 (interleukin 1 receptor type 1 gene 1): marker via orthology, IEA based on Il1r1 (Rno)

Disease: pulpitis
A dental pulp disease characterized by inflammation.
Identifier: DOID:11121
Synonyms: endodontic inflammation; endodontic inflammations; pulpitides
Parent terms: is a dental pulp disease
